Organism: Mus musculus
Source: Mouse Genome Informatics, Mammalian Phenotype annotations of single-gene genotypes

Genes whose perturbation gives this phenotype (27):
- Spast (spastin): Spast<tm1a(KOMP)Wtsi>/Spast<tm1a(KOMP)Wtsi> PMID:36971361
- Tssk3 (testis-specific serine kinase 3): Tssk3<em1Osb>/Tssk3<em1Osb> PMID:36306217
- Agfg1 (ArfGAP with FG repeats 1): Agfg1<tm1Jvd>/Agfg1<tm1Jvd> PMID:14724135
- Rfx2 (regulatory factor X, 2 (influences HLA class II expression)): Rfx2<tm1Hncs>/Rfx2<tm1Hncs> PMID:26853561
- Dpy19l2 (dpy-19 like 2): Dpy19l2<tm1Lex>/Dpy19l2<tm1Lex> PMID:22764053
- Henmt1 (HEN1 methyltransferase homolog 1 (Arabidopsis)): Henmt1<pin>/Henmt1<pin> PMID:26496356
- Ube2b (ubiquitin-conjugating enzyme E2B): Ube2b<tm1Jhjh>/Ube2b<tm1Jhjh> PMID:12784252
- Hook1 (hook microtubule tethering protein 1): Hook1<azh>/Hook1<azh> PMID:2346121
- Pfn4 (profilin family, member 4): Pfn4<em1Hsc>/Pfn4<em1Hsc> PMID:35950913; Pfn4<em2Hsc>/Pfn4<em2Hsc> PMID:35950913
- Katnb1 (katanin p80 (WD40-containing) subunit B 1): Katnb1<taily>/Katnb1<taily> PMID:22654669
- t (t-complex): t<w2>/t<w2> PMID:9674995
- Styxl1 (serine/threonine/tyrosine interacting-like 1): Styxl1<em1Xjg>/Styxl1<em1Xjg> PMID:38168070
- Agbl5 (ATP/GTP binding protein-like 5): Agbl5<tm1.2Ics>/Agbl5<tm1.2Ics> PMID:30635446
- Axdnd1 (axonemal dynein light chain domain containing 1): Axdnd1<em1Ktmr>/Axdnd1<em1Ktmr> PMID:35386379
- Lrguk (leucine-rich repeats and guanylate kinase domain containing): Lrguk<Kaos>/Lrguk<Kaos> PMID:25781171
- Ift56 (intraflagellar transport 56): Ift56<hop>/Ift56<hop> PMID:9674995
- Dlec1 (deleted in lung and esophageal cancer 1): Dlec1<em1Yogo>/Dlec1<em1Yogo> PMID:33144677
- Clip1 (CAP-GLY domain containing linker protein 1): Clip1<tm1.1Gal>/Clip1<tm1.1Gal> PMID:16230537; Clip1<tm1Gal>/Clip1<tm1Gal> PMID:16230537
- Ccdc146 (coiled-coil domain containing 146): Ccdc146<em1Cya>/Ccdc146<em1Cya> PMID:38038747
- Dcaf17 (DDB1 and CUL4 associated factor 17): Dcaf17<tm1.1Assi>/Dcaf17<tm1.1Assi> PMID:29907856
- Sun3 (Sad1 and UNC84 domain containing 3): Sun3<em1Qsh>/Sun3<em1Qsh> PMID:32156700
- Drc7 (dynein regulatory complex subunit 7): Drc7<tm1.1Osb>/Drc7<tm1.1Osb> PMID:31961863
- Spag4 (sperm associated antigen 4): Spag4<tm1(KOMP)Mbp>/Spag4<tm1(KOMP)Mbp> PMID:26621829; Spag4<tm1(KOMP)Mbp>/Spag4<tm1(KOMP)Mbp> PMID:29663073
- Spata20 (spermatogenesis associated 20): Spata20<Tn(pb-Act-RFP)1.1Zhu>/Spata20<Tn(pb-Act-RFP)1.1Zhu> PMID:29247744
- Lrrc46 (leucine rich repeat containing 46): Lrrc46<em1Cya>/Lrrc46<em1Cya> PMID:35955660
- Drc1 (dynein regulatory complex subunit 1): Drc1<em2Mngx>/Drc1<em2Mngx> PMID:34169321; Drc1<em3Mngx>/Drc1<em3Mngx> PMID:34169321
- Ccdc183 (coiled-coil domain containing 183): Ccdc183<em1Osb>/Ccdc183<em1Osb> PMID:37882665

Further genes annotated to more specific terms (17):
Krt19, Cfap65, Wdr62, Pfn3, Iqcn, Cfap53, Smap2, Rimbp3, Cfap119, Cep78, Katnal2, Ccdc38, Cfap69, Ccdc181, Ggnbp2, Rsph6a, Spag17

Phenotype: abnormal manchette morphology
any structural anomaly of the conic array of microtubules that invests the posterior nucleus of a spermatid, and is believed to play a role in definitive posterior head-shaping events during spermiogenesis
Identifier: MP:0009376
Parent terms: is a abnormal spermatid morphology
Child terms with annotated genes: ectopic manchette (16); abnormal manchette perinuclear ring morphology (8); abnormal manchette assembly (11); abnormal manchette disassembly (6); elongated manchette (17); absent manchette (2)
